Organism: Mus musculus
Source: Alliance of Genome Resources disease annotations
Evidence codes: IEA electronic annotation

Associated genes (4):
- Brd2 (bromodomain containing 2): implicated via orthology, IEA based on BRD2 (Hsa)
- Eln (elastin): marker via orthology, IEA based on ELN (Hsa)
- H2-Eb1 (histocompatibility 2, class II antigen E beta): implicated via orthology, IEA based on HLA-DRB1 (Hsa)
- H2-Eb2 (histocompatibility 2, class II antigen E beta2): implicated via orthology, IEA based on HLA-DRB1 (Hsa)

Further genes annotated to more specific terms (18):
Terf2 Xpc Ercc6 Uvssa Ercc4 Ercc1 Ercc8 Fermt1 Ddb2 Ddb1 Ercc3 Polh Xpa Gtf2h5 Fermt2 Ercc2 Fermt3 Ercc5

Disease: photosensitivity disease
Abnormal responses to sunlight or artificial light due to extreme reactivity of light-absorbing molecules in tissues. It refers almost exclusively to skin photosensitivity, including sunburn, reactions due to repeated prolonged exposure in the absence of photosensitizing factors, and reactions requiring photosensitizing factors such as photosensitizing agents and certain diseases. With restricted reference to skin tissue, it does not include photosensitivity of the eye to light, as in photophobia or photosensitive epilepsy.
Identifier: DOID:3159
Synonyms: actinic dermatitis; Actinic Reticuloid Syndrome; Actinic Reticuloid Syndromes; Chronic Actinic Dermatitis; Photodermatitis; Photosensitivity Disorder
Parent terms: is a dermatitis; is a skin disease
Child terms with annotated genes: xeroderma pigmentosum (12); UV-sensitive syndrome (3); Kindler syndrome (3); photosensitive trichothiodystrophy (3)
